Gene set: 15947096-TableS2
Species: Homo sapiens
Database: Harmonizome dataset GeneSigDB Published Gene Signatures
Study: PMID:15947096
Link: http://genesigdb.org/genesigdb/signaturedetail.jsp?signatureId=15947096-TableS2
Set type: PubMedID
Association: gene-PubMedID associations by PubMedID of publication reporting gene signature
Measurement: association by data aggregation

Genes (121):
ACTN3, ACTR3, ALB, ALDH1B1, ALDOA, AP1M1, APBA3, ARF1, ARL3, ATP13A2, ATP2A1, ATP5F1A, ATR, BCL6, BNIP3L, CCNDBP1, CCT4, CCT5, CCT6A, CD200, CD9, CDC5L, CDKN1C, CLK4, CPEB1,
CXCL12, CXCR2, DCT, DDAH1, DDX5, DES, DIABLO, DNAJB2, DNAJC3, E2F3, EEF1A1, EIF3D, ERCC4, EVL, EZH2, FASLG, FBXW2, FECH, FRG1, GATA5, GNG2, GOSR1, GPR37L1, GRPEL2, GTF2H1,
HMBS, HMGCS1, HMMR, HNRNPAB, HNRNPU, HSP90AB1, HSPA4, IFI16, IGFBP4, IL2, IL2RA, IL2RG, IL7R, IL9R, IMPDH2, ITGB5, JCHAIN, KEL, LAMP2, LTA4H, MAPK9, MPEG1, MTREX, MX2, NAPA,
NASP, NID1, NNT, NR2F6, PAICS, PCDHA1, PDCD2, PDIA3, PF4, PKM, POLM, PPP1CC, PPP2CB, PPP3CB, PPP4C, PREP, PRKACA, PSMB10, PTPRE, PYGL, RAB5C, RAD18, RAD50, RAF1, RBBP7,
RPL3, RPL36AL, RPN2, SCD, SDC1, SERPINH1, SMC4, SOCS3, SPIB, SRGN, ST8SIA4, SULT1D1P, TCP1, TFAM, TMEM181, TNNI1, TOP1, TPT1, TYROBP, WASL, ZNF334
